GO term: toll-like receptor 2 signaling pathway
Species: Mus musculus
Database: Gene Ontology annotations
Description: The series of molecular signals initiated by a ligand binding to toll-like receptor 2.
Identifier: GO:0034134
Synonyms: TLR2 signaling pathway; toll-like receptor 2 signalling pathway
Parent terms: is a cell surface toll-like receptor signaling pathway
Aspect: biological process
Evidence codes: IBA biological aspect of ancestor; IDA direct assay; IEA electronic annotation; IMP mutant phenotype; ISO sequence orthology

Genes annotated directly (5):
- Irak1 (interleukin-1 receptor-associated kinase 1): acts upstream of or within, IDA (occurs in peritoneal macrophage) PMID:10549626 | involved in, IBA; IEA; ISO
- Pik3ap1 (phosphoinositide-3-kinase adaptor protein 1): involved in, IMP PMID:22187460
- Ripk2 (receptor (TNFRSF)-interacting serine-threonine kinase 2): acts upstream of or within, ISO
- Tlr2 (toll-like receptor 2): involved in, ISO
- Tnip2 (TNFAIP3 interacting protein 2): involved in, IMP PMID:16633345; IBA
